Organism: Homo sapiens
Source: Alliance of Genome Resources disease annotations
Evidence codes: IAGP association of genotype and phenotype; IDA direct assay; IEA electronic annotation; IEP expression pattern

Associated genes (11):
- PHYH (phytanoyl-CoA 2-hydroxylase): implicated, IDA PMID:8954107; IDA PMID:10709665
- PEX19 (peroxisomal biogenesis factor 19): implicated via orthology, IEA based on PEX19 (Sce), Pex19 (Dme)
- PEX5 (peroxisomal biogenesis factor 5): implicated via orthology, IEA based on pex5 (Dre)
- IL2 (interleukin 2): marker, IEP PMID:21888010
- ABCD3 (ATP binding cassette subfamily D member 3): implicated, IAGP PMID:1301993
- PEX1 (peroxisomal biogenesis factor 1): implicated via orthology, IEA based on PEX1 (Sce), Pex1 (Dme), Pex1 (Mmu), pex1 (Dre)
- PEX3 (peroxisomal biogenesis factor 3): implicated via orthology, IEA based on Pex3 (Dme)
- PEX11B (peroxisomal biogenesis factor 11 beta): implicated via orthology, IEA based on Pex11b (Mmu)
- PEX2 (peroxisomal biogenesis factor 2): implicated via orthology, IEA based on pex2 (Dre)
- SCP2 (sterol carrier protein 2): marker, IEP PMID:3555624
- NR5A1 (nuclear receptor subfamily 5 group A member 1): implicated, IAGP PMID:16141001

Further genes annotated to more specific terms (8):
PEX10, PEX12, PEX13, PEX14, PEX16, PEX26, PEX5L, PEX6

Disease: Zellweger syndrome
A peroxisomal biogenesis disorder that is characterized by severe neurologic dysfunction, craniofacial abnormalities, and liver dysfunction, and biochemically by the absence of peroxisome and that has material basis in autosomal recessive inheritance of a mutation in the peroxisome biogenesis factor (PEX) genes.
Identifier: DOID:905
Synonyms: cerebro hepato renal syndrome; cerebrohepatorenal syndrome; congenital iron overload; PBD, ZSS; peroxisome biogenesis disorders, Zellweger syndrome spectrum; Zellweger's syndrome
Parent terms: is a autosomal recessive disease; is a peroxisomal biogenesis disorder; is a syndrome; is a liver disease; is a kidney disease; is a Metabolic Brain Diseases, Inborn; is a Multiple Abnormalities
Child terms with annotated genes: peroxisome biogenesis disorder 1A (1); peroxisome biogenesis disorder 2A (2); peroxisome biogenesis disorder 3A (1); peroxisome biogenesis disorder 4A (1); peroxisome biogenesis disorder 5A (1); peroxisome biogenesis disorder 6A (1); peroxisome biogenesis disorder 7A (1); peroxisome biogenesis disorder 8A (1); peroxisome biogenesis disorder 10A (1); peroxisome biogenesis disorder 11A (1); peroxisome biogenesis disorder 12A (1); peroxisome biogenesis disorder 13A (1)
